Ebstein anomaly
Homo sapiens, GenCC gene-disease validity submissions

Identifier: MONDO:0009144

Genes (1):
- MYH7 (myosin heavy chain 7): supportive (autosomal dominant, Orphanet) PMID:23956225
